Organism: Mus musculus
Source: Mouse Genome Informatics, Mammalian Phenotype annotations of single-gene genotypes

Genes whose perturbation gives this phenotype (51):
- 1700021F13Rik (RIKEN cDNA 1700021F13 gene): 1700021F13Rik<em1Smoc>/1700021F13Rik<em1Smoc> PMID:36318802
- 3425401B19Rik (RIKEN cDNA 3425401B19 gene): 3425401B19Rik<em1Liyu>/3425401B19Rik<em1Liyu> PMID:38950288; 3425401B19Rik<em1Liyu>/3425401B19Rik<+> PMID:38950288
- Abcc9 (ATP-binding cassette, sub-family C member 9): Abcc9<em1Nich>/Abcc9<+> PMID:30089727; Abcc9<em1Nich>/Abcc9<em1Nich> PMID:30089727; Abcc9<em2Nich>/Abcc9<em2Nich> PMID:31575858
- Ace2 (angiotensin converting enzyme 2): Ace2<tm1Pngr>/Y PMID:17499227
- Ank2 (ankyrin 2, brain): Ank2<em1Melr>/Ank2<em1Melr> PMID:37182735
- Asxl3 (ASXL transcriptional regulator 3): Asxl3<tm1.1(ASXL3*P723R)Clia>/Asxl3<tm2.1(ASXL3*P1817A)Clia> PMID:32696347
- Atp13a3 (ATPase type 13A3): Atp13a3<em2H>/Atp13a3<+> PMID:38626311
- Bag5 (BCL2-associated athanogene 5): Bag5<em1Asay>/Bag5<em1Asay> PMID:35044787
- Chchd10 (coiled-coil-helix-coiled-coil-helix domain containing 10): Chchd10<em3Dpn>/Chchd10<em3Dpn> PMID:35700042
- Chd4 (chromodomain helicase DNA binding protein 4): Chd4<em1Flc>/Chd4<em1Flc> PMID:37254794
- Cldn12 (claudin 12): Cldn12<tm1.1(KOMP)Vlcg>/Cldn12<tm1.1(KOMP)Vlcg> PMID:31511021
- Csrp3 (cysteine and glycine-rich protein 3): Csrp3<tm1Crni>/Csrp3<tm1Crni> PMID:11087268
- Ctsl (cathepsin L): Ctsl<tm1Cptr>/Ctsl<tm1Cptr> PMID:11972068
- Ddr2 (discoidin domain receptor family, member 2): Ddr2<tm1.1(cre/Esr1*)Rcow>/Ddr2<tm1.1(cre/Esr1*)Rcow> PMID:24993042
- Dsg2 (desmoglein 2): Dsg2<tm1d(EUCOMM)Wtsi>/Dsg2<tm1d(EUCOMM)Wtsi> PMID:27170944
- Dsp (desmoplakin): Dsp<rul>/Dsp<+> PMID:25659760
- Emd (emerin): Emd<tm1.1Stw>/Y PMID:25274778
- Galnt1 (polypeptide N-acetylgalactosaminyltransferase 1): Galnt1<tm1.1Jxm>/Galnt1<tm1.1Jxm> PMID:25615642
- Hrc (histidine rich calcium binding protein): Hrc<tm1.1Desa>/Hrc<tm1.1Desa> PMID:28859293
- Jup (junction plakoglobin): Jup<tm1Ruiz>/Jup<+> PMID:22021931
- Kansl1 (KAT8 regulatory NSL complex subunit 1): Kansl1<em1.1Cya>/Kansl1<+> PMID:35177641
- Kcnj8 (potassium inwardly-rectifying channel, subfamily J, member 8): Kcnj8<em1Nich>/Kcnj8<+> PMID:30089727
- Lemd2 (LEM domain containing 2): Lemd2<em1Eno>/Lemd2<em1Eno> PMID:36377660
- Lmna (lamin A): Lmna<tm2.1Gbon>/Lmna<+> PMID:23575224
- Lztr1 (leucine-zipper-like transcriptional regulator, 1): Lztr1<tm1a(EUCOMM)Wtsi>/Lztr1<+> PMID:30442762
- Mrgprd (MAS-related GPR, member D): Mrgprd<tm5Mjz>/Mrgprd<tm5Mjz> PMID:30339496
- Mybpc3 (myosin binding protein C, cardiac): Mybpc3<tm2.1Lcrr>/Mybpc3<tm2.1Lcrr> PMID:22465693
- Myh6 (myosin, heavy polypeptide 6, cardiac muscle, alpha): Myh6<tm2Jse>/Myh6<+> PMID:24829265; Myh6<tm3.1Jse>/Myh6<+> PMID:24829265; Myh6<tm1.1Jpsc>/Myh6<tm2Jse> PMID:24829265
- Mypn (myopalladin): Mypn<tm1.1Epu>/Mypn<+> PMID:25541130
- Nebl (nebulette): Nebl<tm1.1Epu>/Nebl<tm1.1Epu> PMID:33861145
- Nexn (nexilin): Nexn<em1Chen>/Nexn<em1Chen> PMID:32814711; Nexn<tm1.1Chen>/Nexn<tm1.1Chen> PMID:30982350
- Pde1a (phosphodiesterase 1A, calmodulin-dependent): Pde1a<em1Cjwa>/Pde1a<em1Cjwa> PMID:28750036; Pde1a<em2Cjwa>/Pde1a<em2Cjwa> PMID:28750036
- Pkn1 (protein kinase N1): Pkn1<tm1Ajmc>/Pkn1<tm1Ajmc> PMID:29045568
- Platr4 (pluripotency associated transcript 4): Platr4<em#Dlsp>/Platr4<em#Dlsp> PMID:36347239
- Ppp1r13l (protein phosphatase 1, regulatory subunit 13 like): Ppp1r13l<tm1.1Xlu>/Ppp1r13l<tm1.1Xlu> PMID:25691752
- Ppp3r1 (protein phosphatase 3, regulatory subunit B, alpha isoform (calcineurin B, type I)): Ppp3r1<tm1.1Jhon>/Ppp3r1<tm1.1Jhon> PMID:32882262
- Rangrf (RAN guanine nucleotide release factor): Rangrf<tm1.1Tke>/Rangrf<tm1.1Tke> PMID:35533905
- Rbm20 (RNA binding motif protein 20): Rbm20<em1Hide>/Rbm20<em1Hide> PMID:33110103; Rbm20<em1Hide>/Rbm20<+> PMID:33110103; Rbm20<em3Hide>/Rbm20<em3Hide> PMID:33110103; 2 more
- Rbpj (recombination signal binding protein for immunoglobulin kappa J region): Rbpj<tm1Kyo>/Rbpj<+> PMID:21493891
- Rit1 (Ras-like without CAAX 1): Rit1<tm1.1Tumg>/Rit1<+> PMID:30898653
- Rpl3l (ribosomal protein L3-like): Rpl3l<em1Kei>/Rpl3l<em1Kei> PMID:37080962
- Ryr2 (ryanodine receptor 2, cardiac): Ryr2<em1Swch>/Ryr2<+> PMID:33536282
- Scn5a (sodium channel, voltage-gated, type V, alpha): Scn5a<tm1.1Iba>/Scn5a<+> PMID:30144447
- Smarcd3 (SWI/SNF related BAF chromatin remodeling complex subunit D3): Smarcd3<tm1.2Bbr>/Smarcd3<tm1.2Bbr> PMID:29183906
- Stk39 (serine/threonine kinase 39): Stk39<tm2.1Arte>/Stk39<tm2.1Arte> PMID:25994507
- Synm (synemin, intermediate filament protein): Synm<tm1.1(KOMP)Vlcg>/Synm<tm1.1(KOMP)Vlcg> PMID:29247678
- Tecrl (trans-2,3-enoyl-CoA reductase-like): Tecrl<em1Bcgen>/Tecrl<em1Bcgen> PMID:35577932
- Tnnc1 (troponin C, cardiac/slow skeletal): Tnnc1<tm1.1Jrpi>/Tnnc1<tm1.1Jrpi> PMID:26304555; Tnnc1<tm1.1Jrpi>/Tnnc1<+> PMID:26304555
- Tnnt2 (troponin T2, cardiac): Tnnt2<tm2.1Feah>/Tnnt2<+> PMID:27936050
- Uvrag (UV radiation resistance associated gene): Uvrag<Tn(pb-Act-RFP)1.100107015-HRAZhu>/Uvrag<Tn(pb-Act-RFP)1.100107015-HRAZhu> PMID:24081163
- Zfpm2 (zinc finger protein, multitype 2): Zfpm2<tm1.1Esv>/Zfpm2<tm1.1Esv> PMID:25196150

Phenotype: abnormal heart echocardiography feature
any anomaly in echocardiographic representation of systolic and diastolic function, ventricular compliance, valvular function, or interventricular septum features
Identifier: MP:0011925
Parent terms: is a abnormal cardiovascular system physiology
